Organism: Homo sapiens
Source: ChEA3 tissue library, fibroblast
Content: genes co-expressed with the factor in samples of this tissue

Co-expressed genes (300):
SLC8A2, CRISPLD1, ALOX15, SV2B, SLC22A3, NT5C1A, PRIMA1, IGHV3-22, CCN3, NRCAM, ART5, ADAMTS9, HTRA3, CILP, TCEAL5, IRAK3, SYNDIG1, CES1, HLA-DRB5, CYP4X1, RGL1, WNT11, SPOCK2, AC092013.1, CHST2,
NAT8B, APCDD1, NKX3-2, TFAP2B, JPH4, LGMN, NCAN, SLC9A2, MMP11, LCN1, CYP26B1, PCBP2P3, PTGER3, PLPPR5, MXRA5Y, SCIN, NGEF, EGFL6, DMRT2, VLDLR, PCDH7, TSKU, PPP2R2B, RTN4RL2, CLIC6,
KLHL24, NAT8, TSPAN18, CPNE4, PDPN, LIFR, ABTB1, HIC1, MEGF10, TAS2R2, DCHS1, CA11, NPY4R2, RSPO1, AADACL2, ANKRD63, SLC10A4, SNCA, TSPAN11, TLE3, COL3A1, NTRK2, SLC5A7, EGR3, PPFIA2,
WWTR1, TMEM100, TMEM132B, EN1, FNDC1, PRSS12, RP11-1081M5.3, ZAR1, RP11-10E6.1, GPR153, PTGFRN, SHOX2, PPP1R12B, KB-1410C5.1, CPE, RP11-810K23.7, C14orf132, EGR4, PDE2A, MELTF, CLSTN3, KIAA1755, MAP4K4, GRIA1, GRIA2,
SULF2, LDLRAD4, TMEM74, SESN3, GPR149, KBTBD11, CYP27A1, DLL1, NTN1, ALKAL2, RARRES1, RNF144A, OR52J1P, LY86, IGLV8OR8-1, COL5A2, HEPH, HOXD12, SERPINF1, TLL2, FEV, PLPPR4, RARB, CADPS, CRACD,
MEF2C, C1QTNF6, STAT3, COL25A1, OBP2A, TRIL, CSMD2, SOX9, TAMALIN, PEX5L, IRF8, PCSK9, CYP7B1, TWIST1, IRX3, HOXC5, ATP9A, SLC38A4, ROBO1, ROR2, HPGD, HOXC4, SYNM, PTGDS, HOXC6,
PDE7B, SMARCA2, G0S2, ZNF853, CSGALNACT1, PCDH20, NCDN, CHST11, TTBK1, SEMA6D, GPC5, GPNMB, CHRM4, HPCAL4, RP4-791C19.1, TFAP2E, BDKRB2, UNC79, RGMA, CLCN4, PER1, ANK2, NRXN2, FOXO6, GXYLT1P3,
ATP8A1, CPXM1, CACNA1G, FOXB2, LGI2, SOBP, APOD, PRB2, PREX1, SHROOM4, FAM53B, GEM, RXFP3, C11orf96, FGL2, EVL, MAFB, EGR2, PPP1R3G, FTH1P16, MFAP2, ANO6, GPRC5B, PODXL2, CDKN1C,
KCNAB2, AKAP17A, CCDC185, JUNB, GPR174, GCG, STAT5B, SNAP91, CHD3, KCNC3, NCAM1, ITPR1, OR2T4, RP11-529H20.3, MYH10, RP11-116B13.1, EDN3, THSD7A, AC090804.1, DIP2B, IGLC1, PLEKHH3, CTLA4, B3GALNT1, IGHM,
CXXC4, ADAM22, OLFML1, CROCC2, OR2A4, IMPDH1P4, RP1-37N7.5, IGLV4-69, SLC22A17, PLCL1, OR2L6P, SLC34A3, RP4-560B9.5, OR11H6, RP11-1H8.6, OR52E1, ARL2BPP3, INS, IGKV1D-43, MTCO1P35, ADGRB2, RP11-498M14.1, DLX1, XPO6P1, APLP2,
ARHGEF3, GKN2, AC009263.2, MTURN, MID1IP1, HOXB3, NUS1P3, POU1F1, SKOR2, ADORA1, TSPYL2, COL11A1, AC002310.10, ATP5F1AP7, ATRNL1, ZBTB10, OGDHL, BEND7, DHRS3, ADGRB3, CHAD, C3, ADGRL1, SPTBN4, ACTG1P19,
AC007283.4, CH25H, FBLL1, SEZ6L2, RP5-837J1.1, PGR, KIAA0513, CELF3, NID1, FOXK1, REXO1L6P, FZD1, CAMK4, NBL1, THRA, RP11-432M8.12, TSHZ2, CPLX2, ATF3, FOLH1B, PRICKLE1, KRT8P2, CNTN1, FSHB, RP11-767C4.1

Transcription factor: BHLHE22 (basic helix-loop-helix family member e22)
